Organism: Rattus norvegicus
Source: Gene Ontology annotations
Aspect: biological process
Evidence codes: IGI genetic interaction; ISO sequence orthology

Genes annotated directly (1):
- Faslg (Fas ligand): involved in, IGI with UniProtKB:P25963 PMID:16154149

Genes annotated directly: acts upstream of or within, ISO (4):
Fas, Hmga1, Ifng, Zmpste24

Further genes annotated to more specific terms (4):
Hcar2, Il6, Itgam, Plekho2

GO term: inflammatory cell apoptotic process
Any apoptotic process in an inflammatory cell, any cell participating in the inflammatory response to a foreign substance e.g. neutrophil, macrophage.
Identifier: GO:0006925
Synonyms: apoptosis of inflammatory cells; inflammatory cell programmed cell death by apoptosis; killing of inflammatory cells; programmed cell death of inflammatory cells by apoptosis; programmed cell death, inflammatory cells
Parent terms: is a apoptotic process
Child terms with annotated genes: neutrophil apoptotic process (4); macrophage apoptotic process (1)
